Organism: Homo sapiens
Source: Harmonizome dataset DISEASES Text-mining Gene-Disease Association Evidence Scores
Set type: disease
Association: gene-disease associations from automated text-mining of biomedical literature
Measurement: association by text-mining

Genes (243):
ADA, PLAT, NPPA, CRP, PIK3C2A, ALB, TNNT2, TNNI3, RIN3, NOTCH1, KLHL27, TRIM21, PWP1, PRG4, CD4, REN, F8, LDHAL6B, LDHAL6A, ACE, SSX2IP, RAET1E, KCNK6, PCLAF, LDHC,
F2, TBCE, LDHB, AVP, F7, IL1RN, RAP2A, MEFV, PMM2, PIDD1, PATE1, JUP, MAP9, CKB, SERPINB6, CD79A, CIRBP, LDHA, SIGLEC10, SCYL1, TARS2, WIPF2, IL6, SHD, HRC,
OCM2, TRIM37, OCM, NPPB, GJC1, GPR83, SHOC2, GREM2, POU5F1, TMTC1, PER1, GJA5, SLC67A1, FIP1L1, ACSL1, F9, PER2, FTL, FTH1, CYP3A4, SERPINC1, GOT1, LST1, TNFRSF1A, NLRP11,
DSPP, ARR3, GOT2, GNB1, NMT1, APEX2, NLRP9, ALG9, ALG8, GP2, ITGA2B, MPO, HSPG2, SMUG1, HAND2, ITLN1, LCK, CD38, CACNA2D1, DLL1, NDUFS4, PSORS1C1, KCNJ8, ACADVL, TNFRSF1B,
SCN3B, USF2, TARS1, SEPTIN4, SAR1B, NFATC4, CD19, FBN1, F12, TRAF3IP2, ALPG, ALPP, ALPL, PRAMEF6, NLRP2, RO60, CACNB2, GIN1, ACTA1, SS18, DR1, ABCC2, CD34, ABCC9, TBX1,
RAPGEF3, RBX1, DPP6, QKI, HSPBP1, GOLPH3, EMP2, CD5, GABRD, HADHB, GCLC, INPP5A, NFATC3, SLC29A3, ZFPM2, LAX1, PRAC1, SNRNP70, MINK1, TNF, HTR4, DCTD, KLF4, IL2RA, ERF,
KCNAB2, F13A1, GCM2, ARRB1, CD68, ALX4, POU1F1, PER3, RAB3D, KCNJ11, BAGE2, FEV, TMEM51, TGM4, AFP, POMC, MB, CLIP1, ENO2, TF, PDZK1IP1, IRAK4, CAV1, ZFPM1, IL2,
IGLV3-9, VPREB1, F3, SERPINA1, FBLL1, FLCN, NLRP3, HRH4, UBIAD1, GPNMB, RGMA, IRGM, PAX5, MAFB, ADAR, CD7, RUNX2, ELL, BCL6, CSF2, VEGFA, BMP2, PTPN2, SST, ERAP1,
PDSS1, SCN5A, VEGFD, SLC22A5, IL12RB1, CACNA1C, ARHGEF12, ETV3, HBA2, CD33, DCT, PTGER4, IMMT, LYZ, H2AC20, KCNJ13, H2AC18, H2AC19, HAS2, KIF1B, CP, FPR1, IGHV1-2, FICD, ENPEP,
TNFRSF11A, SSX1, RPTOR, CSN1S1, IRAK1, SLC7A11, TAS1R3, ICAM2, CAV2, SEBOX, MLX, ATG16L1, PNP, PAX2, TLR8, A2M, PRTN3, MLANA

Gene list: pericardium disease
A cardiovascular system disease that is located_in the fibrous sac surrounding the heart. (Human Disease Ontology, DOID_0050829)
